cacodylic acid
Homo sapiens, DSigDB

Evidence: Therapeutic Target Database

Inhibitor (7):
- AKR1B1 (aldo-keto reductase family 1 member B)
- CALM2 (calmodulin 2)
- CALM1 (calmodulin 1)
- CALM3 (calmodulin 3)
- TXN (thioredoxin)
- NOS3 (nitric oxide synthase 3)
- THRB (thyroid hormone receptor beta)
